GO term: positive regulation of epidermis development
Species: Rattus norvegicus
Database: Gene Ontology annotations
Description: Any process that activates or increases the frequency, rate or extent of epidermis development.
Identifier: GO:0045684
Synonyms: positive regulation of epidermal development; up regulation of epidermis development; up-regulation of epidermis development; upregulation of epidermis development
Parent terms: is a regulation of epidermis development; is a positive regulation of developmental process
Regulates: positively regulates epidermis development
Child terms with annotated genes: positive regulation of epidermal cell differentiation (31)
Aspect: biological process
Evidence codes: IDA direct assay; IEA electronic annotation; ISO sequence orthology; ISS sequence or structural similarity

Genes annotated directly (4):
- Krt10 (keratin 10): involved in, ISS; ISO
- Krt2 (keratin 2): involved in, ISS; ISO
- Ppard (peroxisome proliferator-activated receptor delta): involved in, IDA PMID:19675577
- Tmem79 (transmembrane protein 79): involved in, ISS; IEA; ISO

Further genes annotated to more specific terms (31):
Etv4 Cyp27b1 Sfrp4 Cops3 Nme2 Foxc1 Dsg1 Ovol2 Ptch2 Ncoa3 Alox15b Notch1 Dsp Mir125b2 Atoh1 Ptch1 Krt14 Vdr Mir125b1 Med1 Pkp1 Sprr5 Bmp4 Sult2b1 Kdf1
Sfn Numa1 Trim16 Macroh2a2 Macroh2a1 Prkch
